GO term: pyridoxal 5'-phosphate salvage
Species: Nakaseomyces glabratus CBS 138
Database: Gene Ontology annotations
Description: Any process that generates pyridoxal 5'-phosphate, the active form of vitamin B6, from derivatives of it without de novo synthesis.
Identifier: GO:0009443
Synonyms: pyridoxal 5' phosphate salvage
Parent terms: is a pyridoxal 5'-phosphate biosynthetic process; is a metabolic compound salvage
Aspect: biological process
Evidence codes: IEA electronic annotation

Genes annotated directly (2):
- CAGL0M10725g: acts upstream of or within, IEA
- CAGL0I03300g: acts upstream of or within, IEA
